SFR1 (Homo sapiens): relations recorded in MSigDB transcription factor motif sets

SFR1 has its expression controlled by JUN; RFX1; SP1.